diarrhea
Drosophila melanogaster, Alliance of Genome Resources disease annotations

A gastrointestinal system disease described as the condition of having frequent loose or liquid bowel movements. Acute diarrhea is a common cause of death in developing countries and the second most common cause of infant deaths worldwide. The loss of fluids through diarrhea can cause severe dehydration which is one cause of death in diarrhea sufferers. Along with water, sufferers also lose dangerous amounts of important salts, electrolytes, and other nutrients. There are at least four types of diarrhea: secretory diarrhea, osmotic diarrhea, motility-related diarrhea, and inflammatory diarrhea.

Identifier: DOID:13250
Synonyms: diarrheas; diarrhoea
Parent terms: is a gastrointestinal system disease; is a Digestive Signs and Symptoms
Child terms with annotated genes: secretory diarrhea (6); congenital diarrhea (16); functional diarrhea (1); Infantile Diarrhea (3)
Evidence codes: IEA electronic annotation

Associated genes (14):
- cact (cactus): implicated via orthology, IEA based on NFKBIA (Hsa)
- CG11655 (uncharacterized protein): implicated via orthology, IEA based on SLC10A2 (Hsa)
- CG6262 (uncharacterized protein): implicated via orthology, IEA based on TREH (Hsa)
- CG9701 (uncharacterized protein): implicated via orthology, IEA based on Lct (Rno)
- Nep1 (Neprilysin 1): implicated via orthology, IEA based on Mme (Rno)
- Nep2 (Neprilysin 2): implicated via orthology, IEA based on Mme (Rno)
- Nep4 (Neprilysin 4): implicated via orthology, IEA based on Mme (Rno)
- Nep7 (Neprilysin 7): implicated via orthology, IEA based on Mme (Rno)
- Nepl13 (Neprilysin-like 13): implicated via orthology, IEA based on Mme (Rno)
- Nepl14 (Neprilysin-like 14): implicated via orthology, IEA based on Mme (Rno)
- Nepl17 (Neprilysin-like 17): implicated via orthology, IEA based on Mme (Rno)
- Nepl18 (Neprilysin-like 18): implicated via orthology, IEA based on Mme (Rno)
- Prestin (prestin): implicated via orthology, IEA based on SLC26A3 (Hsa)
- Treh (Trehalase): implicated via orthology, IEA based on TREH (Hsa)

Further genes annotated to more specific terms (20):
- Cdc42 (Cell division cycle 42)
- CG10738 (uncharacterized protein)
- CG13748 (uncharacterized protein)
- CG33958 (uncharacterized protein)
- CG3961 (uncharacterized protein)
- CG42637 (uncharacterized protein)
- CG8777 (uncharacterized protein)
- didum (dilute class unconventional myosin)
- FoxP (Forkhead box P)
- Gyc32E (Guanylyl cyclase at 32E)
- Gyc76C (Guanylyl cyclase at 76C)
- kay (kayak)
- l(2)09851 (lethal (2) 09851)
- mdy (midway)
- Myo95E (Myosin 95E)
- Nhe2 (Na[+]/H[+] hydrogen exchanger 2)
- Syx1A (Syntaxin 1A)
- tap (target of Poxn)
- tst (twister)
- Zir (Zizimin-related)
